Organism: Homo sapiens
Source: Harmonizome dataset Reactome Pathways 2024
Set type: pathway
Association: protein-pathway associations from curated pathways
Measurement: association by literature curation

Genes (25):
CCT6B, TUBA3E, TUBA8, TUBA1A, TUBB4A, CCT2, TUBB2B, TUBB1, TUBAL3, TCP1, TUBA3C, CCT5, TUBA1C, TUBA4A, CCT4, TUBB4B, TUBB3, TUBA1B, TUBB2A, CCT3, TUBA4B, TUBB6, CCT8, CCT7, CCT6A

Gene list: Formation of tubulin folding intermediates by CCT/TriC
Link: https://reactome.org/PathwayBrowser/#/R-HSA-389960
